Organism: Xenopus laevis
Source: Gene Ontology annotations
Aspect: biological process
Evidence codes: IEA electronic annotation; ISS sequence or structural similarity

Genes annotated directly (4):
- wipi1.S (WD repeat domain, phosphoinositide interacting 1 S homeolog): acts upstream of or within, IEA
- wipi1.L (WD repeat domain, phosphoinositide interacting 1 L homeolog): acts upstream of or within, IEA
- wipi2.L (WD repeat domain, phosphoinositide interacting 2 L homeolog): acts upstream of or within, ISS; IEA
- atg4d.L (autophagy related 4D, cysteine peptidase L homeolog): acts upstream of or within, ISS

GO term: protein localization to phagophore assembly site
Any process in which a protein is transported to, or maintained at, the phagophore assembly site (PAS).
Identifier: GO:0034497
Synonyms: protein localisation to phagophore assembly site; protein localization to PAS
Parent terms: is a intracellular protein localization; part of autophagosome assembly
